Organism: Homo sapiens
Source: Enrichr library Rare Diseases GeneRIF Gene Lists
Set type: genes associated with a disease
Resource: https://www.ncbi.nlm.nih.gov/gene/about-generif

Genes (17):
ARIH2, BCL2, DNAJA1, EEF1A1, HNRNPA1, HNRNPA2B1, MLF1, NRL, OPTN, PABPC1P2, PABPN1, PAPOLA, PCOLCE, PRMT1, PRMT3, SYNM, TARDBP

Set: Oculopharyngeal muscular dystrophy
